# DNA binding

Organism: Xenopus tropicalis
Source: Gene Ontology annotations
Aspect: molecular function
Further genes annotated only to more specific terms: 900
Evidence codes: IBA biological aspect of ancestor; IDA direct assay; IEA electronic annotation; ISS sequence or structural similarity; NAS non-traceable author statement

Any molecular function by which a gene product interacts selectively and non-covalently with DNA (deoxyribonucleic acid).

Genes annotated directly (6):
- lmo2 (LIM domain only 2): contributes to, ISS
- tbpl2 (TATA-box binding protein like 2): enables, IDA PMID:17703192; IEA
- foxj1.2 (forkhead box J1, gene 2): enables, NAS PMID:16461016
- spty2d1 (SPT2 chromatin protein domain containing 1): enables, ISS; IBA
- ilf2 (interleukin enhancer binding factor 2): enables, ISS; IBA
- tbp (TATA-box binding protein): enables, IDA PMID:17703192; IEA

Genes annotated directly: enables, IEA (870):
rfx7, polr2l.2, LOC100488377, pou2af1, nfatc1, mycn, gsc2, gcfc2, batf2, zhx1, nkx3-1, hes5.10, pitx1, thap12, xrcc3, rfx6, phox2a, hmgb3, pax5, LOC100485239, barhl1, eme2, XB5765667, znf341, zfand3,
LOC116407575, sebox, esrra, lhx5, LOC116406495, znf71, mcmdc2, LOC116407570, stat2, LOC101730703, six2, LOC101733009, camta2, zbed1, asxl2, LOC100487067, ssbp1, nr2e3, LOC116409809, nacc2, rfc2, bhlha15, top2a, crx, crem,
tlx2, h3-3b, eepd1, bend3, hoxa5, LOC100496089, ighmbp2, foxp4, shox2, LOC101731006, trex2, pax9, polr2f, ercc4, mef2c, nfya, hsf4, meis1, foxl3, LOC116410409, nfe2l2, brca1, LOC100497302, zbtb6, foxd4l1.2,
klf7, foxo3, dmrt2, LOC116407737, LOC108645423, tmpo, h2ac13, tbx3, thap9, hoxd9, xpc, lbx2, hoxc3, LOC101733262, XB5900552, fbh1, fbxl19, evx2, mecp2, foxl1, foxf2, dmrtb1, LOC100497984, glyr1, mbd2,
mcm6, zfhx4, hnf4g, sim2, znf180, camta1, LOC101734301, LOC100498468, dnttip1, rbm26, LOC116408761, cux1, h2ac16, pax6l, kmt2b, kdm5b, zbed1.2, lmx1b, setdb1, irx3, ercc2, LOC108644833, polrmt, pou2af2, barx2,
LOC100493093, rarg, drgx, ventx2, MGC145518, msx2, poldip2, polr2b, jarid2, pcna, rag2, cxxc1, bptf, hsf3, zfhx3, znf630, atf2, pcbp3, six6, six3, onecut1, mcph1, hdx, orc4, nkx2-2,
sim1, LOC101731330, hoxb3, stat3.2, polr3d, pax6, foxm1, foxp2, foxo6, myrf, h2ax, LOC105946827, ercc5, vsx2, hoxb1, esrrb, hes6, pou6f2, nkx6-1, mcm9, LOC100485548, nkx3-3, polr1c, LOC116406987, pole,
nr1d2, h2ax.2, bix1.5, cers4, polr2a, LOC101732876, foxl2, LOC100486384, rpa1, zeb2, ankrd49, rela, foxh1, thra, LOC116410233, bix1.2, thibz, nkx2-6, lbx1, gata6, h2ac1, LOC101734349, foxk2, sia3, LOC100497289,
hoxa6, cers3, LOC116406978, satb2, gata4, orc6, rpa3, gtf2e2, kdm5a, pou5f3.2, foxi2, paxbp1, duxa, LOC100486653, sia4, homez, nfe2l1, cers5, majin, banp, fen1, fos, gata5, zbp1, mnx1,
hsf2, gbx2.2, irx2, hey1, hoxc10, btaf1, thap2, LOC101730903, mef2a, LOC100491743, pou2f1, LOC100498492, gsx2, top2b, mcm6.2, hoxa4, pou4f4, nfil3, hoxd1, baz2a, lhx9, rax2, nfe2, hoxb5, ppard,
atf7, znf711, blm, lmx1b.2, foxb1, LOC100486535, LOC101730473, nkx2-1, mafk, kin, dclre1a, xrcc5, rtel1, qng1, hes6.2, zhx2, hmgb2, pds5b, emx1, wdhd1, phox2b, mcm4, mbd6, nr4a2, pola1,
rfx2, pparg, hopx, tp73, shprh, nfatc4, LOC100495870, LOC100498365, lhx4, LOC116406991, ovol3, hoxa7, LOC100495494, polq, LOC100496496, h1-10.2, pole2, h3c15, foxr1, LOC101730723, LOC101731527, six4, LOC100495663, h1-6, bhlhe41,
foxo4, polr1a, LOC116410934, foxj1, polb, lhx6, LOC116408836, esr2, pola2, hoxd10, h3-3a, hnf1b, bend2, meis2, e2f8, xrcc2, LOC108645245, tbx22, nkx1-1, foxp3, polg, top1mt, polr1b, foxd2, arid5b,
ikzf3, gpbp1, h1-10, nkx2-4, LOC101732669, irx4, polr2j, pou3f2, vax2, bend4, nacc1, maff, nkx3-2, rbpj, nkx6-2, esx1, zmcm3, hes5.3, macroh2a2, cdx1, dlx5, alx1, nfkb2, ash1l, creb5,
sprtn, znf512b, top3a, cers2, jund, hey2, mki67, dmrt3, pou6f1, alx4, tbxt, LOC101730761, meox2, LOC116406467, otud7a, mutyh, rorc, nr1h2, nobox, foxe1, hoxc12, LOC100145493, hmx3, MGC145244, onecut3,
asxl3, otx2, cdx2, gbx2, emx2, rpusd1, hoxb4, mafb, hoxb9, otud7b, ifih1, gen1, runx3, pou2f2, LOC116407961, macroh2a1, upf1, tlx3, akap8, mybbp1a, hmbox1, hoxd13, pbx3, polr3b, rarb,
h1-0, XB5720877, dmc1, top3b, mixer, hoxa1, pou5f3, zfhx2, rxrg, znf282, LOC100492197, bend5, ccdc51, pou4f3, stat4, LOC101730918, LOC100496974, pknox1, cux2, tbxt.2, arid4b, tbr1, LOC100497073, dmbx1, barhl2,
relb, msx1, znf783 (provisional), LOC116411633, LOC116406982, mafg, kdm2a, menf.2, prrx1, nfkb1, LOC116408809, nfat5, orc3, LOC100498235, xrcc4, foxg1, pou2af3, rxrb, otx1, hoxb7, cenpt, foxb2, runx1, rfx5, LOC116406506,
hnf4b, LOC116409826, h4c15, bhlhe40, nr4a3, LOC116410921, fan1, parp1, sp110, pin4, vsx1, prop1, ddx11, zfc3h1, tp63, h2bc14, satb1, polk, pou3f4, LOC116407574, mga, lhx1, creb1, zmynd11, LOC101733085,
nr3c1, hes7.2, tgif2, gsx1, atf3, six1, mcm7, lhx3, znf326, hoxb8, polr1e, vdr, zfand6, isl2, LOC116407665, LOC100486672, LOC116407572, h1-8, lemd1, LOC116406475, pitx2, cenpw, adnp, fosl2, coe3l,
LOC116407955, lig1, LOC101734838, polr3c, ppara, pax8, akap9, LOC100485854, hoxc8, pou5f3.3, hmgb1, LOC116406709, gpbp1l1, LOC101734931, LOC100145473, esr-5, mpg, LOC116410420, nkx2-8, gtf2f1, rad51, LOC116409665, onecut2, ssrp1, tdg,
h1-3, nfatc2, nr5a2, hoxd3, foxn1, ventx1, ventx2.2, meis3, rfx1, polr3a, nr5a1, hoxc9, LOC733566, hnf1a, not, rel, brip1, top1.2, adnp2, zfand5, rad18, h1-5, irx1, XB5788060, tial1,
LOC116407592, hes5, cdx4, rfx3, ventx1.2, LOC100496244, lcorl, batf, LOC116411628, h2az2, mcm8, baz2b, zhx3, dlx3, helz, mkx, tdp2, pold1, dlx4, onecut1.2, LOC101730806, junb, zbtb26, fosl1, esrrgr,
bend7, mbd5, myc, exo1, stat3, wrnip1, tbx21, tbx18, dntt, LOC116408870, stat6, thrb, gcm2, fosb, LOC101731022, sia2, e2f7, pknox2, srf, nrl, hoxa9, cenpa, XB5728948, pou3f3, hoxc6,
LOC105945443, rfx4, LOC108646285, mafa, poll, polr2k, kdm2b, rad51c, thap4, mbd1, LOC101732699, tp53, nfatc3, en1, prdm12, rad51ap1, tfdp1, pbx1, mus81, LOC100486032, hoxa11, vax1, sub1, mcm2, LOC116406440,
zbed2, kat6a, LOC100498520, pou3f1, aire, eme1, LOC116408816, mbd3, hmga2, emx1l, rara, LOC100485271, pold2, gcm1, gmeb1, LOC100492368, batf3, zbed4, pgr, helt, tbx4, gtf3c1, rora, LOC100489710, nfyc,
lhx2, arx, pot1, hes7, LOC100487738, rfc5, hoxc11, LOC101734168, hesx1, pou4f2, polr3h, LOC116406476, hes1, LOC116406977, edf1, sia1, bach1, eomes, hmx2, lhx8, dbx1, gmeb2, tgif1, h2ac7, soho1,
neil3, nkx2-5, LOC101734776, barx1, mef2d, pdx1, LOC116406738, LOC100485665, cenpbd1, deaf1, tbpl1, apex2, h2az1, ventx3, pdcd5, tead1, h4c1, hoxc5, myrfl, pou4f1, nfe2l3, pou2f3, kdm5c, gsc, pax2,
hes4, foxi3, stat1, nkx2-3, ikzf1, hoxa13, arid1a, lmx1a, LOC101735136, nr1i2, mcm5, bsx, tbx15, LOC101734628, tbx5, supt6h, LOC100495041, rad51d, dmrt1, LOC101731677, fancm, akap8l, tigd3, rfc4, thap5,
zeb1, LOC100486870, h2ac17, hmx1, dek, foxe3, ino80, tfdp2, uncx, LOC100497764, bix1.4, lcor, rax, poln, LOC100492975, xrcc6, dbx2, LOC100487632, zfx, ventx3.2, hoxc4, maf, tead2, foxj3, mycl,
LOC100488698, bach2, nkx6-3, prrx2, cers6, mtf1, ebf3, pcbp1, cxxc4, dhx58, stat5b, esrrg, rev3l, LOC100488903, XB5731801, nr4a1, pax3, prox1, foxc2, rtf1, mnt, nfil3l, isx, polm, evx1,
LOC100495994, rabgef1, pou1f1, rorb.2, pitx3, nr1h4, dlx2, arid1b, e4f1, nkx1-2, atf1, LOC105945479, LOC116411533, hoxa2, LOC100496657, samd11, LOC101731235, hsf1, hivep1, LOC116409813, esr1, XB5752756, dmrta1, hoxa3, rxra,
jund.2, hoxd4, rorb, pbx2, setdb2, LOC116409814, runx2, rpa2, shox, rfc3, LOC108645523, foxq1, pax7, ebf1, tert, kmt2a, polr2l, en2, XB5965586, gtf2f2, hlx, nfkbiz, hes5.2, foxj2, taf1,
thap7, LOC116406780, LOC100485697, hes5.4, chd8, mix1, nthl1, hoxb6, zbtb17, hoxc13, ebf2, top1, ar, ovol2, dlx1, hoxb2, polr2e, fbxo21, LOC100488074, tlx1, foxp1, jun, irx5, bix1.6, hhex,
LOC100493420, apex1, lig3, LOC105945465, mcm3, kdma5l, pax1, nr1h5, MGC147402, zbed10, bix1, foxn4, arid4a, tet3, LOC101732157, hoxd8, ercc3, foxn3, LOC116407573, hes2

Genes annotated directly: enables, IEA; IBA (31):
- arid2 (AT-rich interaction domain 2)
- arid3a (AT-rich interaction domain 3A)
- arid3b (AT-rich interaction domain 3B)
- arid3c (AT-rich interaction domain 3C)
- banf1 (barrier to autointegration nuclear assembly factor 1)
- banf2 (BANF family member 2)
- cdt1 (chromatin licensing and DNA replication factor 1)
- chd3 (chromodomain helicase DNA binding protein 3)
- chd4 (chromodomain helicase DNA binding protein 4)
- chd5 (chromodomain helicase DNA binding protein 5)
- dnmt1 (DNA methyltransferase 1)
- h2bc21 (H2B clustered histone 21)
- hp1bp3 (heterochromatin protein 1 binding protein 3)
- jrk (Jrk helix-turn-helix protein)
- lig4 (ligase IV, DNA, ATP-dependent)
- LOC100498553 (histone H2B 1.1)
- LOC101731067 (histone H2B 1.1)
- LOC116407591 (histone H2B 1.1-like)
- LOC116411635 (histone H2B 1.1)
- lyar (Ly1 antibody reactive)
- mbd4 (methyl-CpG binding domain 4, DNA glycosylase)
- otp (orthopedia homeobox)
- palb2 (partner and localizer of BRCA2)
- rfc1 (replication factor C subunit 1)
- smarca1 (SNF2 related chromatin remodeling ATPase 1)
- smarca5 (SNF2 related chromatin remodeling ATPase 5)
- spo11 (SPO11 initiator of meiotic double strand breaks)
- tigd5 (tigger transposable element derived 5)
- tshz1 (teashirt zinc finger homeobox 1)
- tshz2 (teashirt zinc finger homeobox 2)
- tshz3 (teashirt zinc finger homeobox 3)

Genes annotated directly: enables, ISS (13):
- smarcb1 (SWI/SNF related BAF chromatin remodeling complex subunit B1)
- thap11 (THAP domain containing 11)
- sox6 (SRY-box 6)
- foxf1 (forkhead box F1)
- nr2c1 (nuclear receptor subfamily 2 group C member 1)
- sox9 (SRY-box 9)
- foxc1 (forkhead box C1)
- wdr48 (WD repeat domain 48)
- sap30l (SAP30-like)
- ccdc25 (coiled-coil domain containing 25)
- sox10 (SRY-box 10)
- sox11 (SRY-box 11)
- foxd3 (forkhead box D3)

Genes annotated directly: enables, IBA (49):
- dnase1 (deoxyribonuclease I)
- c1d (C1D nuclear receptor corepressor)
- rybp (RING1 and YY1 binding protein)
- chd6 (chromodomain helicase DNA binding protein 6)
- atad5 (ATPase family, AAA domain containing 5)
- thrap3 (thyroid hormone receptor associated protein 3)
- yaf2 (YY1 associated factor 2)
- nabp2 (nucleic acid binding protein 2)
- LOC100497175 (deoxyribonuclease gamma)
- phf1 (PHD finger protein 1)
- rlf (rearranged L-myc fusion)
- LOC100144974
- chd7 (chromodomain helicase DNA binding protein 7)
- lin9 (lin-9 DREAM MuvB core complex component)
- smc1a (structural maintenance of chromosomes 1A)
- taf12 (TATA-box binding protein associated factor 12)
- h2bc12 (H2B clustered histone 12)
- chd9 (chromodomain helicase DNA binding protein 9)
- cry2 (cryptochrome circadian regulator 2)
- psmd5 (proteasome 26S subunit, non-ATPase 5)
- XB5887600 (provisional ortholog of cryptochrome circadian regulator 1)
- mtf2 (metal response element binding transcription factor 2)
- h2bc11 (H2B clustered histone 11)
- cry4 (cryptochrome 4)
- baz1a (bromodomain adjacent to zinc finger domain 1A)
- taf4 (TATA-box binding protein associated factor 4)
- bclaf3 (BCLAF1 and THRAP3 family member 3)
- wdr76 (WD repeat domain 76)
- znf654 (zinc finger protein 654)
- smarca4 (SWI/SNF related BAF chromatin remodeling complex subunit ATPase 4)
- cry1 (cryptochrome circadian regulator 1)
- dedd (death effector domain containing)
- tfpt (TCF3 (E2A) fusion partner (in childhood Leukemia))
- chtf18 (chromosome transmission fidelity factor 18)
- timeless (timeless circadian regulator)
- taf4b (TATA-box binding protein associated factor 4b)
- smarcad1 (SNF2 related chromatin remodeling ATPase with DExD box 1)
- LOC116406574
- chd1 (chromodomain helicase DNA binding protein 1)
- smarca2 (SWI/SNF related BAF chromatin remodeling complex subunit ATPase 2)
- tipin (timeless interacting protein)
- znf292 (zinc finger protein 292)
- chd2 (chromodomain helicase DNA binding protein 2)
- smc1b (structural maintenance of chromosomes 1B)
- bclaf1 (BCL2 associated transcription factor 1)
- dnase1l3 (deoxyribonuclease 1l3)
- surf6 (surfeit 6)
- dnase1l1 (deoxyribonuclease I-like 1)
- dnase1l2 (deoxyribonuclease I-like 2)

Identifier: GO:0003677
Parent terms: is a nucleic acid binding
Child terms with annotated genes: DNA secondary structure binding (9); bent DNA binding (1); damaged DNA binding (33); double-stranded DNA binding (1188); single-stranded DNA binding (82); DNA binding, bending (1); chromatin DNA binding (29); sequence-specific DNA binding (1202); DNA end binding (1); G-quadruplex DNA binding (2); flap-structured DNA binding (1)
